# PMC10572663__F2

Organism: Homo sapiens
Source: Harmonizome dataset PFOCR Pathway Figure Associations 2024
Set type: pathway
Association: protein-pathway associations extracted from figures in published literature
Measurement: association by literature curation

Signaling pathways regulating EMT (Pathway Figure Optical Character Recognition, )

Genes (19):
- APC (APC regulator of Wnt signaling pathway)
- CTNNB1 (catenin beta 1)
- DHH (desert hedgehog signaling molecule)
- EGF (epidermal growth factor)
- GLI1 (GLI family zinc finger 1)
- GLI2 (GLI family zinc finger 2)
- HGF (hepatocyte growth factor)
- IHH (Indian hedgehog signaling molecule)
- JUN (Jun proto-oncogene, AP-1 transcription factor subunit)
- LEF1 (lymphoid enhancer binding factor 1)
- MTOR (mechanistic target of rapamycin kinase)
- SHH (sonic hedgehog signaling molecule)
- SMAD2 (SMAD family member 2)
- SMAD3 (SMAD family member 3)
- SMAD4 (SMAD family member 4)
- SMO (smoothened, frizzled class receptor)
- SNAI1 (snail family transcriptional repressor 1)
- TWIST1 (twist family bHLH transcription factor 1)
- ZEB1 (zinc finger E-box binding homeobox 1)

Study: PMC10572663
Link: https://pfocr.wikipathways.org/figures/PMC10572663__F2.html
